# positive regulation of tumor necrosis factor (ligand) superfamily member 11 production

Organism: Canis lupus familiaris
Source: Gene Ontology annotations
Aspect: biological process
Evidence codes: IEA electronic annotation

Any process that activates or increases the frequency, rate or extent of tumor necrosis factor (ligand) superfamily member 11 production.

Genes annotated directly (1):
- IFNG (interferon gamma): involved in, IEA

Identifier: GO:2000309
Synonyms: positive regulation of RANKL production; positive regulation of TNFSF11 production
Parent terms: is a positive regulation of tumor necrosis factor superfamily cytokine production; is a regulation of tumor necrosis factor (ligand) superfamily member 11 production
Regulates: positively regulates tumor necrosis factor (ligand) superfamily member 11 production
